# Retinal hamartoma

Organism: Homo sapiens
Source: Human Phenotype Ontology gene annotations

A hamartoma (a benign, focal malformation consisting of a disorganized mixture of cells and tissues) of the retina.

Genes with this phenotype in their diseases (5):
- TSC1 (TSC complex subunit 1): Tuberous sclerosis complex (ORPHA:805, frequent); Lymphangioleiomyomatosis (ORPHA:538, occasional)
- AKT1 (AKT serine/threonine kinase 1): Proteus syndrome (ORPHA:744, occasional)
- TSC2 (TSC complex subunit 2): tuberous sclerosis 2 (OMIM:613254, 35/124); Tuberous sclerosis complex (ORPHA:805, frequent); Lymphangioleiomyomatosis (ORPHA:538, occasional)
- IFNG (interferon gamma): tuberous sclerosis 2 (OMIM:613254, 35/124); Tuberous sclerosis complex (ORPHA:805, frequent)
- NF2 (NF2, moesin-ezrin-radixin like (MERLIN) tumor suppressor): Full NF2-related schwannomatosis (ORPHA:637, occasional); NF2-related schwannomatosis (OMIM:101000, 5/58)

Genes in whose patients this phenotype was looked for and not seen (1):
- TSC1 : tuberous sclerosis 1 (OMIM:191100, 0/5)

Further genes annotated to more specific terms (16):
SDHD, SDHA, MAX, DLST, MDH2, CCND1, SLC25A11, TMEM127, KIF1B, NF1, RET, SDHAF2, FH, VHL, SDHC, SDHB

Identifier: HP:0009594
Parent terms: is a Abnormal retinal morphology; is a Hamartoma of the eye
Child terms with annotated genes: Retinal capillary hemangioma (16); Retinal astrocytic hamartoma (3)
